Organism: Mus musculus
Source: Gene Ontology annotations
Aspect: molecular function
Evidence codes: IBA biological aspect of ancestor; IDA direct assay; IEA electronic annotation; IMP mutant phenotype; ISO sequence orthology; ISS sequence or structural similarity; TAS traceable author statement

Genes annotated directly (22):
- Abce1 (ATP-binding cassette, sub-family E member 1): enables, IBA
- Aco2 (aconitase 2, mitochondrial): enables, ISO; IEA
- Ado (2-aminoethanethiol dioxygenase): enables, IMP PMID:17581819; IDA PMID:34762398; IEA; ISO
- Alkbh8 (alkB homolog 8, tRNA methyltransferase): enables, IDA PMID:20583019
- Alox5 (arachidonate 5-lipoxygenase): enables, IEA; ISS; ISO
- Aox1 (aldehyde oxidase 1): enables, IEA; ISS; ISO
- Calr (calreticulin): enables, ISO; IEA
- Cisd1: enables, ISO PMID:17376863
- Cyp2r1 (cytochrome P450, family 2, subfamily r, polypeptide 1): enables, IEA; ISS; ISO
- Dph3 (diphthamine biosynthesis 3): enables, IBA
- Fech (ferrochelatase): enables, IDA PMID:14981080; IEA
- Fth1 (ferritin heavy polypeptide 1): enables, IDA PMID:21886823
- Ftl1 (ferritin light polypeptide 1): enables, ISS; ISO
- Ftmt (ferritin mitochondrial): enables, TAS PMID:11323407; IEA; ISO
- Isca2 (iron-sulfur cluster assembly 2): enables, IBA
- Lcn2 (lipocalin 2): enables, IDA PMID:16377569; IDA PMID:20550936; IEA; ISO
- Riox1 (ribosomal oxygenase 1): enables, IMP PMID:19927124
- Scd1 (stearoyl-Coenzyme A desaturase 1): enables, ISS; IBA; ISO; IEA
- Scd2 (stearoyl-Coenzyme A desaturase 2): enables, IBA; ISO
- Scd3 (stearoyl-coenzyme A desaturase 3): enables, IBA; ISO
- Scd4 (stearoyl-coenzyme A desaturase 4): enables, IBA; ISO
- Tet1 (tet methylcytosine dioxygenase 1): enables, ISS; ISO

Genes annotated directly: enables, ISS; IEA; ISO (9):
Kdm7a, Fbxl5, Agmo, Tyw5, Ethe1, Phf2, Dohh, Ppp1ca, Phf8

Genes annotated directly: enables, IEA (137):
Cyp20a1 Cygb Egln2 P4htm Iscu P4ha1 Cyp4f13 Ch25h Cyp2g1 Cyp2c67 Cyp7b1 Cyp17a1 Cyp2d22 P4ha3 Bbox1 Cyp27b1 Cyp11b2 Cyp2c23 Cyp4a14 Cyp2c66 Cyp4a29 Cyp2j11 Cyp46a1 Cyp2c37 Cyp4f15
Ogfod3 Cyp2d10 Cyp2j8 Cyp4a30b Xdh Cyp11a1 Cyp2j9 Cyp2b13 Th Cyp2d34 Ogfod1 Cyp4a31 Cyp26b1 Sc5d Plod2 P3h2 Cyp26a1 Cyp11b1 Cyp2d11 Cyp2c39 Tmlhe Cyp2d12 Cyp1a1 Cyp2b10 Cyp2w1
Cyp26c1 Cyp2c70 Cyp2e1 Cyp4f39 Alox12e Cdo1 Tph2 Cyp51 Cyp8b1 Cyp2b9 Hba-a1 Cyp4a12a Cyp4b1 Cyp2d9 Ptgis Cyp1a2 Cyp2c29 Cyp2j12 Adi1 Cyp2f2 Cyp3a59 Cyp2j7 Tph1 Cyp3a44 Cyp4x1
Alox12b Tbxas1 Cyp3a16 Egln3 Cyp4f14 Ppef2 Cyp4f37 Cyp2a5 Cyp2j13 Alox12 Cyp2t4 Cyp2a12 Ppef1 Cyp2b19 Cyp2j5 Cyp2s1 P4ha2 Cyp1b1 Cyp4a32 Cyp4a12b Cyp2b23 Cyp2c55 Cyp27a1 P3h1 Cyp21a1
Cyp39a1 Cyp2j6 Cyp4f40 Egln1 Cyp3a25 Cyp7a1 Cyp2d26 Cyp3a57 Ogfod2 Cyp2c40 Cyp2a4 Hba-x Cyp4a10 Cyp24a1 Cyp19a1 Cyp2c65 Cyp2c38 Cyp2d40 Cyp4f18 Cyp4v3 Miox Cyp2a22 Msmo1 Cyp2c69 Cyp2c68
Cyp4f16 Cyp2u1 Cyp3a11 Cyp2c50 Cyp3a41a Cyp4f17 Aloxe3 Plod1 P3h3 Faxdc2 Cyp2ab1 Cyp2c54

Genes annotated directly: enables, IEA; ISO (10):
Alox8 Cyp3a13 Haao Jmjd6 Kdm3a Ltf Meltf Nfu1 Pah Plod3

Genes annotated directly: enables, ISO (5):
- Slc11a2 (solute carrier family 11 (proton-coupled divalent metal ion transporters), member 2)
- Hpd (4-hydroxyphenylpyruvic acid dioxygenase)
- Rplp2 (ribosomal protein lateral stalk subunit P2)
- Ciapin1 (cytokine induced apoptosis inhibitor 1)
- Dpyd (dihydropyrimidine dehydrogenase)

Genes annotated directly: enables, IEA; ISS (4):
Alox15 Aox2 Aox3 Aox4

Shown not to apply (1):
- Inhca (inhibitor of carbonic anhydrase): enables, IDA PMID:18712936

Further genes annotated to more specific terms (22):
Alkbh1 Ftdc2 Tet2 Phyh Alkbh2 Acp5 Snca Fthl17e Hif1an Fxn Dnajc24 Alkbh3 Trf Urod Ftdc1 Rrm2 Fthl17c Fthl17b Fthl17f Nt5e Fthl17a Fto

GO term: iron ion binding
Binding to an iron (Fe) ion.
Identifier: GO:0005506
Synonyms: iron binding
Parent terms: is a transition metal ion binding
Child terms with annotated genes: ferrous iron binding (29); ferric iron binding (16)
